# oleate transmembrane transporter activity

Organism: Rattus norvegicus
Source: Gene Ontology annotations
Aspect: molecular function
Evidence codes: IEA electronic annotation; ISO sequence orthology

Enables the transfer of oleate from one side of a membrane to the other.

Genes annotated directly (4):
- Cd36 (CD36 molecule): enables, ISO
- Cd36l1 (CD36 molecule like 1): enables, ISO
- LOC134486712 (platelet glycoprotein 4-like): enables, ISO
- Mfsd2a (MFSD2 lysolipid transporter A, lysophospholipid): enables, IEA; ISO

Identifier: GO:1901480
Parent terms: is a long-chain fatty acid transmembrane transporter activity
